GO term: transcription corepressor binding
Species: Sus scrofa
Database: Gene Ontology annotations
Description: Binding to a transcription corepressor, a protein involved in negative regulation of transcription via protein-protein interactions with transcription factors and other proteins that negatively regulate transcription. Transcription corepressors do not bind DNA directly, but rather mediate protein-protein interactions between repressing transcription factors and the basal transcription machinery.
Identifier: GO:0001222
Parent terms: is a transcription coregulator binding
Aspect: molecular function
Evidence codes: IBA biological aspect of ancestor; IEA electronic annotation

Genes annotated directly (4):
- FAM89B (family with sequence similarity 89 member B): enables, IBA; IEA
- PER2 (period circadian regulator 2): enables, IBA
- PER3 (period circadian regulator 3): enables, IBA
- PER1 (period circadian regulator 1): enables, IBA

Genes annotated directly: enables, IEA (28):
- A0A8D0P6A0
- CTNNB1 (catenin beta 1)
- EHMT1 (euchromatic histone lysine methyltransferase 1)
- EHMT2 (euchromatic histone lysine methyltransferase 2)
- ESR1 (estrogen receptor 1)
- ETS1 (ETS proto-oncogene 1, transcription factor)
- HDAC3 (histone deacetylase 3)
- HDAC5 (histone deacetylase 5)
- HDAC6 (histone deacetylase 6)
- HIF1A (hypoxia inducible factor 1 subunit alpha)
- LCOR (ligand dependent nuclear receptor corepressor)
- LEF1 (lymphoid enhancer binding factor 1)
- MTF2 (metal response element binding transcription factor 2)
- NEK6 (NIMA related kinase 6)
- NR1D1 (nuclear receptor subfamily 1 group D member 1)
- PBX1 (PBX homeobox 1)
- PHF1 (PHD finger protein 1)
- PHF12 (PHD finger protein 12)
- RUNX3 (RUNX family transcription factor 3)
- SIX3 (SIX homeobox 3)
- SMAD4 (SMAD family member 4)
- STK36 (serine/threonine kinase 36)
- SUZ12 (SUZ12 polycomb repressive complex 2 subunit)
- TCF7L2 (transcription factor 7 like 2)
- THAP7 (THAP domain containing 7)
- ZBTB16 (zinc finger and BTB domain containing 16)
- ZBTB7A (zinc finger and BTB domain containing 7A)
- ZNF644 (zinc finger protein 644)
